Organism: Mus musculus
Source: MSigDB 2026.2.Mm, Mammalian Phenotype Ontology

Members (43):
Alx3, Aqp7, Bad, Cdk4, Ces1d, Clock, Col1a1, Dach1, E2f1, Eif2ak3, Gck, Gdf11, Ghr, Glis3, Hhip, Hipk3, Hmga1, Hnf1a, Hnf1b, Ins2, Insl5, Insm1, Irs2, Kl, Lep,
Mgmt, Mnx1, Mpg, Myd88, Ncoa5, Nkx2-2, Nkx6-1, Pdpk1, Pdx1, Prlr, Rasgrf1, Rbm4, Rbm4b, Rps6kb1, Sgpp2, Thra, Tlr2, Upk1a

Gene list: MP_SMALL_PANCREATIC_ISLETS
decrease in the size of the clusters of hormone-producing cells that are scattered throughout the pancreas
Exact source: MP:0009172
